Organism: Xenopus laevis
Source: Gene Ontology annotations
Aspect: biological process
Evidence codes: ISS sequence or structural similarity

Genes annotated directly (1):
- cptp.L (ceramide-1-phosphate transfer protein L homeolog): acts upstream of or within, ISS

GO term: ceramide 1-phosphate transport
The directed movement of a ceramide 1-phosphate into, out of or within a cell, or between cells, by means of some agent such as a transporter or pore.
Identifier: GO:1902389
Parent terms: is a phospholipid transport; is a ceramide transport
